ZNF18 (zinc finger protein 18) (part 2 of 2)
Homo sapiens, GTRD 20.06

Method: at least one ChIP-seq meta-cluster of the factor in the promoter, -1000 to +100 bp from the transcription start site

Bound genes, continued:
NT5M, SGPL1, ANKRD13C, PSD4, RAB26, ATP1B3, WBP2, NSMCE3, ZNF461, AC126175.2, ANKRA2, TRIM59-IFT80, EIF3A, ENSG00000223546, SEC24B-AS1, RPN1, TAS1R1, RNU6-563P, NDUFB7, CORO7-PAM16, MAP3K3, MIR153-1, ENSG00000278334, IFT25, ENSG00000276302,
NDUFC1, TSC22D4, CLINT1, COMT, TMEM216, RDH10, LOC105376892, MPHOSPH9, ATP6V0D1, AKR1B15, GUSB, TENT4A, LOC101927259, AFF4, BICRA, THBS3-AS1, MT-CO3, DLG2, CNIH3, ZNF747, CLASP1, UQCRQ, STMN3, POLR3F, ASCC1,
INSIG1, ZNF594-DT, NCAPG2, PAFAH1B2, AC020910.5, ENSG00000267036, MFSD8, LARP4B-DT, NCAM1, SMIM15, C8orf88, ZSCAN30, SLC25A45, DESI1, SDHC, GLUD1P2, CLK3, NTNG2, ENSG00000230555, SP3, NEDD4L, UBL4A, LAPTM4A, RN7SL473P, PEX3,
SLC29A1, MRE11, SPTBN1, GABPB2, NEK3, LZTR1, PRDX1, SPART-AS1, UBLCP1, C8orf76, KIFBP, AC005229.4, CHST11, HOOK2, IL13RA1, LINC00886, INO80B-WBP1, KMT2B, SNX33, RFX3, C22orf46P, TRAPPC2, VPS72, ZNF367, ANKRD13D,
MAP3K13, NUDT1, ENSG00000245322, ENSG00000256632, SEC23A, RNF24, NUDC, ZSCAN16, SNORD3J, DGCR8, CERT1, DCP2, STAB1, MIR3689B, EIF3I, AC008406.3, ZNF346, ATXN7, APOBEC3A, TOMM22, SNHG4, MIR6089, SMPD2, PIGW, ELF2,
EIF4ENIF1, UBQLN1, AC091182.2, FOXO3, ACTN4, STX2, EFTUD2, POFUT3, UBQLN2, CENPU, ENSG00000267552, PTK6, VTI1A, ACAP1, SUPT3H, TAPBP, TFB1M, WNT5A-AS1, AL157813.1, ENSG00000272762, ZFYVE9, CYP4V2, INTS5, PDCD10, SYVN1,
NUDT17, JMJD8, EIF4E2, ENSG00000215838, ARHGEF11, ENSG00000279684, KDM5C, ALAD, ZNF570, MIB1, ZDHHC3, SHPRH, ZBTB18, EFHD2, POLR2M, TUFM, PLGRKT, ENSG00000279140, CWC25, PRR14, UCP2, LOC101927993, SUGP1, RBMX, FHIP1A,
FN3KRP, ABHD18, TMBIM4, NEDD4, KIAA0513, SMG8, CENPS-CORT, FBXL4, ENSG00000229947, MED4, DLL3, RTEL1-TNFRSF6B, MRPS2, MIR615, PPP2R2A, NOP35P1, SLC40A1, PIERCE1, CDK8, ENSG00000277916, AKR7A2, HOXC-AS2, RC3H2, NDUFB10, MC1R,
PCGF3-AS1, TOR4A, GEMIN8, MTO1, SLC29A3, ATE1, NSFL1C, ZNF622, RP9, SLC7A6, HOXA11-AS, MIR4681, ZNF234, ENSG00000239465, BDNF-AS, C6orf52, SCAT2, ENSG00000273154, BSN, RPL7P25, SERINC3, ENSG00000273025, MIR4669, RCCD1, TWSG1-DT,
HERC5, UBR3, AKAP9, FOSL1, RBBP5, LEF1-AS1, H3C12, CSF3R, U2SURP, XPC, LOC124904917, LYRM4, ENSG00000253603, ZZEF1, MIR3666, AVPI1, PLPP7, MED16, RAB11FIP1, TPI1P2, R3HCC1L, RAD17, TRAM1, AC080129.1, TVP23B,
FBXO28, KDM4D, ENSG00000274430, RWDD3-DT, YIPF4, CALM2, SNHG5, ZNF544, PPP2R3B, CCDC77, ARL6IP6, CALCOCO2, H2AC21, SLC9A3-OT1, CPB2-AS1, SELENOI, CCDC57, YPEL5, BRPF1, ENSG00000269110, UBE2QL1, SPHK1, IL5, ENSG00000220412, TRIM25,
ENSG00000256100, FRMD8, NOL9, RBSN, ENSG00000163156, TSPAN18, MACROD1, MARF1, PROCR, ASH2L, SLC33A1, KIF11, VTRNA1-2, ATAD3A, CNOT7, ZNF551, FEZF1, BBOX1, PARPBP, PIKFYVE, NFE2L1, LINC00853, KRABD2, NSMAF, TRIM35,
NUP58, HNRNPH1, YLPM1, YME1L1, ARG2, NMT1, RAG1, ERCC8, IGF1R, UBL7-DT, PBRM1, GOLGA2, CRYZL1, SSU72-AS1, NCOA7, RASGRP2, TMEM9B, MRPS5, SNORA14B, MFN1, ATP6V1G2-DDX39B, ZBTB44, CASC3, MT-TN, PIEZO1,
ENSG00000267475, MTRES1, MAP2K6, ABLIM1, TRIM28, LANCL2, PAX6, AC027601.3, AL109614.1, NMI, PUSL1, SATB2-AS1, N4BP2L2, BTK, NES, LANCL1, RAD52, RETREG2, IRAG2, AL121672.1, NELFB, COX16, RAP1B, TOM1L2, VPS37C,
ENSG00000200084, TUBGCP5, ENSG00000254779, ZFX, CROCCP3, ERGIC3, GCA, RPSAP31, ZNF626, KCNN1, DDX50, PKD2L2, ENSG00000259319, SYNGR2, ASXL1, SLC25A12, IRAK3, VPS26A, EME1, ANKRD6, BBS5, REL, SNORA57, ENSG00000203497, SLC15A1,
PIM1, CREM, HSD11B1-AS1, MDM2, SCLY, AP1G2, PRAME-AS, ENSG00000231703, RETSAT, IARS1, STX3, STING1, KCTD5, NT5C3A, ENSG00000255432, NAA15, THAP4, RABGGTB, ENSG00000268903, RWDD2B, CENPE, BRCC3P1, AL590787.1, TLR10, CIRBP,
MBD3, RPL7, HINT3, LOC101928796, VPS25, MCRS1, RPL36A-HNRNPH2, FAM131C, R3HDM2, GNG12-AS1, ZZZ3, ENSG00000259164, JAK3, LINC00324, CLN3, ATG16L1, SGK3, PURA, C1orf35, ENSG00000279539, TMEM167B, SF3B3, PDZD8, HM13-AS1, ENSG00000258704,
TMEM242, CPEB3, C19orf38, SRRD, AZIN1, ILKAP, METTL8, SPRED2, MGST2, CEP162, ZNF230-DT, DEPDC1, RAB11A, AKAP2, EFCAB7, CATSPERD, NUP50, MRPS35, RNU6-1, ARMC7, ENSG00000235189, TRADD, PTMA, CDC14B, CRELD1,
MAPRE2, SNRPE, RPL12, AL645608.2, NPEPPS, BRD2, HDHD5, RNF43, BCKDK, NDUFS7, PTPN23, BANF1, ANKRD54, CTSZ, GUSBP1, AC026191.1, ZNF205, FAM53A, CD55, CHUK, GGT1, NCAPH, DDX21, MBD3L1, TMEM167B-DT,
SH2D3A, YIPF2, SEC61G, PFDN6, HNRNPD, TNFRSF9, RIBC1, NLGN1, IGHMBP2, ENSG00000273674, POLR3D, HCCS-DT, CANX, VDAC2, DEPP1, ST6GAL1, ENSG00000224505, TMCC2, DIDO1, ACAD9, MUC1, EMC1-AS1, DHFR, YRDC, TP53TG1,
ENSG00000259943, CNOT2, H3-3B, RAB5B, ITPKB-IT1, WEE2-AS1, CAB39L, MGRN1, LINC00921, HOXA9, CTCFL, TNPO3, RAD51, IRF2BP1, ZNF106, EPG5, POLR3E, TNPO1, SPIRE1, RNF113A, PFDN5, AL139287.1, AC084864.1, TULP3, BMI1,
ZFAND5, CYP2R1, CARS2, AL606970.1, PRPF6, PSMB1, ATF7-NPFF, AC005828.4, MAT2B, ADPGK, HDAC4-AS1, RPL9, WAPL-DT, EGFL7, DHRS4-AS1, ZNF219, MPC1, USP37, LIAS, MEIG1, CDK6, REX1BD, ESF1, TUBA3FP, ZNF322,
CERCAM, NUDT4, LOC101928782, ZCCHC8, DNAJB9, ENSG00000237193, LINC01623, RPS3, OXSM, NUP85, LACC1, GMDS-DT, RABGGTA, PIH1D1, REDIC1, SPACA6, UBXN1, ABHD14A, PLA2G6, RNF145, RNH1, ARHGAP24, AL158211.3, THAP10, ANXA2R,
SMAD2, CKLF, ZNF292, STAU1, WDR53, TRIB3, AC133550.3, PPHLN1, LINC01775, ELAC1, RSRC2, LINC01890, ATP6V1H, CCAR2, RIOX1, TP53, AC254633.1, TXN, C8orf44, RWDD3, ZNF317, WDR7, WDR5, TSHZ2, RBM8A,
SPOPL, UTP15, TLR6, DGUOK, KSR1, CAPS2, SUPT20H, PWP1, ENSG00000279040, CAAP1, SAP18, ARID1B, UGDH, SH3YL1, TRMT10A, CCDC124, HSD17B12, CCDC88B, EIF4A3, DRC4, SF3A3, UTP11, SNRNP70, RNF44, RPL21,
OARD1, NDUFB6, SKP2, WDFY1, ADAP1, RAPGEF6, SPRYD4, ZNF227, SMG1, CFAP52, TBCC, GTF2IRD1P1, MCL1, TPD52L2, TRAF2, SEPTIN7P13, TSPAN9, AC098850.2, TTC5, IMPG1, MICA, ENSG00000255513, TJAP1, RPL35A, FBXW2,
NAV2-AS3, AAMP, CFAP210, AL512598.1, DMGDH, ACADSB, THUMPD3, ACP1, ATP6V1G2, PPM1H, ZNF417, PRRT3-AS1, CAB39, UBE2D3, PSMD14-DT, ING2-DT, LRFN2, SRRM5, DRG1, DCTN5, SKIDA1, ZMYND8, DZIP1L, PBK, ALDH5A1,
CNTROB, PNLIPRP1, USP34, NT5C, SEH1L, CD36, PCNX4-DT, MEIS3, CD101-AS1, H3P42, SETDB2, AC015795.1, HOXB3, HM13-IT1, LINC00330, MYL6B, GSTCD, ENSG00000260608, MINPP1, ZFAND6, AL138831.1, RSBN1, ENSG00000223745, ANKRD13B, ATXN3,
STAG3L3, CNOT6, LDB3, ENSG00000258446, SIK2, ATP6V0D1-DT, SAMD14, DMXL2, RNF103-CHMP3, AF213884.3, LYRM9, ZFP64, HIRA, MRFAP1L2, EXTL3, MCRIP1, RTL8A, NDUFV2, DDX28, APIP, RNU5A-1, TMEM147, COQ10A, MAST2, BLOC1S5,
MTDH, FASTKD5, KLHL7, ENSG00000188280, MIR1273C, CDK5RAP1, COX7B, WNT2B, FBXO34, SACK1D, CSMD1, PSIP1, CCDC122, SNHG11, CCNY, ENSG00000228043, RPL22L1, ENSG00000260778, COPS4, SMIM10, CCND1, IST1, ZNF619, SCUBE1, NFILZ,
SNORD4A, SMAD5, RPS27, ZFP30, GPKOW, LRIG1, RAD23B, HBP1, C15orf61, FLJ38576, ANKRD49, ZNF362, XTBD1, KIAA1191, ENSG00000267001, CDC42, AC114760.2, ZBTB17, MEIS2, USP22, REXO4, HSBP1, ENSG00000268858, HYCC2, WDR31,
CLIP2, TFEB, CRK, JMY, SRP9, MTERF4, AL121985.1, RDH14, VPS54, FRYL, MELK, FBXO48, SET, SMARCA4, ENSG00000179342, USP34-DT, AL158832.1, TRIM65, LINC02985, HIPK3, GOLGA4, PDE7A, SELENOM, PRRT1, RN7SKP276,
RPRD2, GTF2IP12, DRAM1, ALDH9A1, LINC01168, SERAC1, HERPUD2-AS1, ENSG00000223734, HASPIN, SEMA6A-AS1, C10orf88B, CCDC106, H2BC12, RBFOX2, LINC01513, MIS12, ITGAE, SYPL1, CWF19L1, ENSG00000272888, RND1, RNVU1-21, HDIP1, ENSG00000272269, ETFA,
ENSG00000269514, MPND, MRFAP1L1, ARRB1, MAP4K4, AP1S2, MIIP, MEAF6, CCM2, IRGQ, HMGCS1, COPS7B, NUDCD3, CETN3, SLC35B1, VPS45, HAT1, RUVBL1-AS1, RAI14, TNIP1, PHC2, TAF2, SPATA1, NUDT15, LOC105372480,
SDHD, ENSG00000237854, NAB1, PRPF40B, RPS20, TPP1, AL137856.1, SEPTIN7, OTULIN, RASIP1, TMSB10, LOC124904048, KRABD4, ST8SIA6-AS1, DPH5-DT, TMEM234, ITPRIP, WDR5B, PIGU, FAM133B, CAND1, POLDIP3, STK17B, MSL1, WDR89,
TOP2B, ANKRD10, GPR55, PPP6R2, AC025287.2, CETN3-AS1, PIGB, AC016773.1, EOGT, TERF2, LINC00933, TDRKH-AS1, STARD10, PRR11, HDLBP, COX10, MAPDA, MDC1, SESN2, NOL4, SKA2, PDIK1L, TRIM2, PHF12, ENSG00000226659,
UBE2L3, PRR4, DUSP14, GMDS, DLGAP4, PSTK, SUN2, BCL11A, PRPF8, TRIM59, CDK11A, CARD10, AC004257.1, SARS2, QSOX1, THAP5, AC003102.1, TRIM26, FBH1, AC010654.1, AMBRA1, PCSK6, PMS2, MT-TM, SLC16A13,
DPF2, VIRMA, AL008721.2, MAPK1IP1L, SNORA78, ENSG00000280649, DHX29, EEF1G, DCAF1, PIGP, NMRAL1, PEX6, ENSG00000279584, PHF2, SP100, UBIAD1, CNIH1, ENSG00000265626, RHOXF1P1, HAUS1, DST, MIR4470, MSH3, PRANCR, CALM1,
DNAH8, RB1-DT, ZNF264, LINC02953, MIR3689C, VLDLR-AS1, CBX3P2, SFSWAP, HPS6, ACKR2, PDE4D, ARL17A, CHD1L, RRM2, MRPL40, LCMT1, CXXC4, SRP68, NRG4, KIAA0753, PRH1, MIR567, AC005523.1, KCNH1, CCL22,
CARHSP1, NIPSNAP2, VARS2, ERCC4, ATP5MC3, SHOC2, TICAM1, MICU2, TACC2, HNRNPA2B1, MPZL3, ZSCAN25, ENSG00000250264, SPDL1, MAD2L1BP, MLLT10, DPP9, AC079031.1, ZSWIM3, SLC11A2, ATRX, EEF1A1, XRN2, NOTCH1, TLDC2,
PRDX3, CARD19, MIR3189, WDR18, RBM12B-DT, TSN, PSG4, AC008572.1, ZNF726, TAF1A, Metazoa_SRP, CPSF7, TCAIM, FAIM, POLR2J3-UPK3BL2, RPS3A, ENSG00000270332, REEP3, ZNF516, UQCC6, MRTFA, TMEM63B, STUB1, RAP1GAP2, SART3,
SLC25A11, ZKSCAN2, ENSG00000259532, ENSG00000176700, ZNF791, ALDH18A1, ABHD5, COG7, FOXM1, NEK9, TTC14-DT, SNORD48, CNOT4, SNORD15A, GPRASP3, SPTBN4, LIMA1, ARPC5L, CSNK1E, H4C5, GTF2I, ADGRF4, UNC5B, CDC42SE1, ELP4,
SPAG6, ENSG00000272969, HMGA2, ENSG00000120709, SQOR, NORAD, USPL1, LINC02392, RNF138, PSMD1, STAP2, PHACTR4, ZNF717, TBPL1, TFAP4, DNAJC5, ENSG00000280607, SNORA24, AC026691.1, SEMA6A, ZNF185, CCNDBP1, HSCB, ZNF775, CSE1L-DT,
RNU1-38P, TMEM256, PACC1, HCG27, ENSG00000251015, RAB4A-AS1, AC079305.3, LETM2, TGS1, LINC02356, ENSG00000236352, TIMM17A, VPS28, TBP, RBM7, HIRIP3, RCBTB2, ENSG00000223508, CNN3, PRKG1, YIPF1, UBXN11, ZBTB7A, MYL12B, CDK2,
ZC3H11A, SNORD49A, SPCS3-AS1, USP7-AS1, NRP1, LRP2, ENSG00000278144, TRAF6, CUL4A, UBN1, SF3A2, GNB1L, P3H3, LNCATV, CDC123, RNF187, C1orf21, PDS5A, MYEF2, AC091564.6, RMND1, CELF6, AC114956.3, OSBPL6, AC001226.1,
AC087289.2, ABCG4, NR3C2, ENSG00000280916, CTPS1, TAF6L, PSKH1, ZNF580, ZNF136, NEK2, AC103724.3, HOXA10-AS, PAX8, KMT2E, STMN1, ENSG00000246334, SDF2, NUDT5, ZNF829, LOC105371240, MX1, STAM2, TSNARE1, CHURC1, PARAIL,
PDCL3, BHLHE40, SLC38A10, SEPSECS, AP003174.1, RNF214, ABLIM3, AL596094.1, RPS15, ANAPC13, MBOAT1, TCF4, TAF5, SMC2, XPO4, HMGB2, AC022916.1, SNRPD3, SPART, ENSG00000223485, ZNF140, CARHSP1-DT, GINS1, LINC02901, TMED7,
ZNF566-AS1, MED21, ENSG00000272523, MYO18A, ZNF267, TRAPPC6B, RPL27, IDE, PMPCB, SNX27, HTR5A, SRBD1, ENSG00000272894, ZNF529, ZNF451, TRA2B, ZNF431, FTH1, FAAP24, CROT, ROCK2, NUP205, TMEM165, MIR4519, LATS1,
TOR1A, ENSG00000274647, DPH5, CLDN16, CZIB-DT, UBE2B, HDAC6, TNFSF9, AP002433.1, ENSG00000272086, PISD, CD58, CLDND2, ASCC2, DCTD, CHD2, FAM135A, ENSG00000255198, TTC3, KCNC3, PRKCE, PITPNA, CIP2A, SOCS7, LITATS1,
RNF220, CCNC, MED23, SNRPA1, ENSG00000258101, ABCC10, MRPS16, FBXO34-AS1, RBBP8-AS1, ALG13, PSMD9, PTMS, MASTL, ZNF558, TTC17, CORO1C, ZKSCAN4, MIR4674, MPLKIP, SEC22B, PKIG, CDC6, PUM1, TM7SF3, ZSCAN26,
AC009126.1, ENSG00000226944, AHCY, MAT1A, ENSG00000250159, LGALS3BP, IFT80, WNT5A, PRKAR1B, LOC105369167, FHL1, ZBTB44-DT, TP53INP1, RNU6ATAC34P, DTYMK, CDK4, NCOA5, WDR90, YKT6, MTFMT, TMA16, IGFBP7, GIGYF2, IGFBP3, POMT1,
TMEM147-AS1, PSCA, LHX9, SNORD84, NANP, GOSR1, SSU72, TCIRG1, DGCR2, ENSG00000279758, VAMP4, TRIM8, AC025257.1, HECTD4, POP4, STRA6, LOC646012, SLC16A3, EP400, CCDC59, CLMP, PPIG, LOC105374971, GNL1, ENSG00000268784,
DLGAP1-AS6, AFF1, SMARCE1, RF02164, NUFIP1, RIMKLB, POLD3, SPAG9, MED20, SMG7, DDX11-AS1, JSRP1, IPO11, SLC27A2, POLR3G, ZNF511, METTL25, SNORD46, PPP1R35-AS1, TMEM231, TFIP11-DT, SNORD58B, SPRYD7, MXI1, PATZ1,
TRIP11, GABPB1, PPIH, TAF1D, ATP5MF-PTCD1, CNOT6L, GORAB, ENSG00000233203, ENSG00000236021, RFPL2, ADAM17, LMNTD2, LIX1L-AS1, WDR83, NHEJ1, EP300, MIR5696, ZYG11B, POLR2D, NEIL3, ATXN2, MIRLET7IHG, AL135905.1, GXYLT1, Y_RNA,
ENSG00000264148, CAPN12, GON4L, MORF4L1, PLAA, PJA1, TRCR1, SEPTIN7-DT, HMGXB3, RNVU1-14, DDX19A-DT, IL23A, LOC101929566, SEC23IP, SNHG7, CASP3, ENSG00000275693, TRMT2A, GRIK3, SH2B1, AHI1, RUSC2, CASP9, LOC124901507, SNX9,
LRP3, TLK2, RN7SL16P, ZNF296, ZNF644, PLCD3, MLXIPL, ENSG00000270513, WDR33, KDELR1, KDM1A, COL27A1, ETS2, AL033504.1, METTL17, COMMD1, ECHDC1, RBM27, KDM2A, SLC35D1, LLPH-DT, PANX1, ENSG00000256155, ENSG00000124593, RNY4,
SDHAF2, PSMA1, RNF111, CEP76, LINC00857, SNCA, WDFY4, FSCN1, STX17, ZFP14, HMCES, IPPK, ATG12, HACD1, LAS1L, ENSG00000188365, ENSG00000224441, TRIDDENT, RPSA, ENSG00000267422, SYF2, ZNF548, BRD8, ACTN1-DT, OPA1,
NCOR1, HSPA9, EBLN3P, CALY, GNL3, MAP3K7, ENSG00000231471, RNASE4, MRPL33, CHP1, PARK7, ENSG00000236643, ENSG00000232445, RMP64, AGK-DT, SNORA16A, AL590822.1, RPLP1, FPGS, CORO7, LIMD1, PRPF18, ENSG00000280222, BMPER, RNASEH2B,
COX8A, ERP44, TMPO, PIP5K1A, DIP2A, SLC12A2, USP54, NEURL3, GFRA3, ABI2, SMO, CLOCK, BOD1L1, WEE2P1, DDX11, CHEK1, B3GALT6, CAPZA1, NFKB1, CCL3L3, RNU5E-1, GTF2H4, USP49, SAC3D1, ARL6IP4,
NOP14, AC133919.2, AC064807.3, STAT1, LINC00240, TTC14, AC134043.2, RAD9A, FNTA, RPL22, FRS2, ENSG00000254929, TCTA, EMC3, PPP2R5B, ADAMTS19, LINC02846, POLR3B, NR2F2, RPLP0P10, INKA1, COMTD1, ZNF511-PRAP1, INTS2, MRPL43,
PAFAH1B3, SQSTM1, NOSIP, FAM111A, JOSD1, TBC1D19, SLC35F5, LIN28B-AS1, HOXA11, ENSG00000154874, PELATON, ATL2, PPP1R3F, TEP1, FAM174A, ENSG00000273904, RNVU1-15, C20orf203, ENSG00000248884, LYPD6, CASC11, MAPK13, SNORA75, DERL2, TBC1D10A,
SLC5A6, ANAPC10, ENSG00000267299, LTBP1, ENSG00000283619, ZNF225-AS1, PGAM5, ATP5MF, SCHIP1, NIPA2, BAP1, ENSG00000228274, COPS8-DT, SAP130, ZMIZ1, ENSG00000259522, H2BC21, XPO1, EMX2, RPL8, ZNF526, RAI1, ENSG00000228288, RNF10, GOLM2,
DDX47, SNHG1, MRS2, COPS3, ENSG00000257135, PPT2, PRDM8, MACROH2A1, TMEM41A, PATL1, PYROXD1, DGKG, MIR191, GATB, TLE3, ARHGEF39, ENSG00000223620, CSNK1D, EIF3J-DT, SCAF11, ZDHHC8BP, IMPA2, PPA1, TRAPPC1, ENSG00000277108,
CBFA2T2, ANKRD39, CCNO-DT, NARF-AS2, WDR11, SLC66A1, ZMIZ1-AS1, RN7SL1, ERRFI1, WDR25, ENSG00000105889, SBNO1, GAS2, ENSG00000233825, ENSG00000230521, LINC01547, SS18L1, PTRHD1, SPC25, TRIR, OTUD4, EEF2, ST7-AS2, MAPKAPK5, RTKN,
TMEM101, AC231533.1, ENSG00000238132, RIPPLY2, ENSG00000264538, RACK1, ZAR1L, LOC101927687, SLC38A4-AS1, TAFAZZIN, TTF2, MT-TI, PTGR1, DNAAF19, MRPL39, SLCO5A1, SPINDOC, NSUN3, ARHGDIA, RPS24, SNORD43, SUPT6H, ATP5F1B, ENSG00000272741, DHX9,
IFT57, ZNF654, UBE2Q1, HSPA1L, CNIH4, CITED2, ENSG00000279713, BLTP3B-DT, IQGAP2, ELP1, PRPF40A, IQCK, MRPL36, ESD, GUCD1, LOC101929408, RNF166, KLHL42, AC005920.1, MRPL38, SMC5, XPO6, LNPEP, DOC2A, STUB1-DT,
PSMC6, NOP58, ENSG00000255121, RNF130, ENSG00000180385, ENSG00000233531, ACVR2B-AS1, ZNF708, TES, ENSG00000225969, MCMBP, ZBTB5, DNLZ, GGACT, SWI5, AC005828.3, SMG7-AS1, UBE2Z, AHSA2P, TMEM164, SMAP2, ATP5MJ, WASHC5, TUBB4B, G6PD,
CDK1, ZNF517, ATP13A4, ZNF793, SPOP, STT3B, STT3A-AS1, LOC127814295, BBLN, MIR4672, NOXO1, NUTM1, EGR2, ENSG00000272502, ENSG00000255292, TM9SF4, PTPRA, ZFP62, EFNA1, HOXB5, LINC00665, FAM110A, C1orf53, BPHL, POLA2,
IGF2BP2-AS1, PLCXD1, PDE9A, GATA6, RNA5SP159, EIPR1, RNU7-27P, IGF2BP2, ENSG00000244479, STX16, HARS2, ENSG00000270024, PSMD12, INTS1, NUDT19, CGAS, ZBED11, ADPRHL1, ENSG00000230124, MANBAL, AC010761.6, DDX5, AL135818.1, NOL12, CNKSR3,
RUSF1, IBA57-DT, TTC33, MKI67, ENSG00000174715, TBC1D22A, ZBTB10, AC009812.1, KLHL11, MKNK2, LINC02371, MT-TC, DCPH1, OSGEPL1, NSRP1, CELF1, ZFAND2A-DT, ISCA1, PIK3C3, ZNF581, MIR4505, AL137802.2, COPS9, AC098934.4, RNF32-DT,
ENSG00000244513, GAPDH, RFC5, ENTREP3, FUBP3, ENSG00000232504, ADARB1, ZNF184, ZNF747-DT, TAOK1, PTP4A1, ENSG00000223635, VPS29, ANKHD1, MIR378H, CENATAC, HES4, RSRP1, KDM3A, PRH1-PRR4, MRPS21, GADD45B, ZNF891, KIF21A, IL5RA,
LOC105370532, NSD2, LINC01605, TTI2, VCP, SCARNA2, PCID2, RMP24, KATNBL1, H2AC12, NME1-NME2, ZBTB43, VRK3, SYK, CTPS2, ITPK1, MRPL22, BIRC2, ENSG00000260521, PURG, CWC27, GPALPP1, SRSF6, BRK1, SORL1,
LUC7L2, DCTN2, KCTD7, SASH1, ZNF286A, FER1L6-AS1, ENSG00000267986, ZFX-AS1, ENSG00000283263, ZBTB4, CCNE1, CD101, C1orf122, LRRC37A6P, GK5, CYB5B, EME2, ACOT7, MVD, ENSG00000186301, WASHC2FP, GTF2H5, BCAP29, MED27, MLH1,
AC024651.2, ERMARD, TRDMT1, COPB2, EPB41, UBE2L5, GTSE1-DT, RPL13, ENSG00000224467, AC093620.1, SRP14, C5orf24, NXN, AC093249.2, EPCIP-AS1, PSMD5, TMTC2, MIR1284, CADM1, ARHGDIG, CDC5L, DOP1B, FOSL2, RBBP6, PTPN11,
LACTB2, AL359764.1, ENSG00000269303, ADAMTS3, BMS1P4-AGAP5, UBE2V1P4, ERBB4, ADAM10, MDM4, ENSG00000202360, UBE3C, ZSCAN21, ANKRD46, ENSG00000280734, CILP, TREX2, PANO1, DNAJB6, TOMM20, H1-10, PET117, TCAP, EVI5, CC2D1B, ALG6,
ZFAT, HMG20B, CBFB, RNF157, CLNS1A, FASTKD3, PIM2, ATP11A, KIF4A, BLOC1S3, ADORA2B, HSD17B1-AS1, ZNF33B, SOCS3, DIS3L2, ENSG00000259984, B4GAT1, ENSG00000276185, PRELID2, RETREG3, OBI1, RNU6-883P, RNF149, CIZ1, FAM222B,
AC011445.2, LOC124903031, MIR4692, LARS2, LMAN2, ATRAID, TSPYL6, CENPH, CTBP1-DT, ENSG00000170919, ZNF34, UNC119, YDJC, AC105935.1, ZNF540, PES1, CDK9, CCT2, DHX15, DPY19L4, CCDC28A, BRCA2, FAM162A, TMPO-AS1, DDX11L10,
LZTS3, UPF3A, MIR4727, ZMYM5, CACNA1G, PAXBP1, ATOX1, PRR18, DDX3X, ZNF354B, CBX6, BLOC1S1, MIOS, NGLY1, ENSG00000250654, AGL, ACTB, EDEM2, COL2A1, RPL10, EIF3L, EZR, SRRM2, LYN, MCM3,
ZCCHC7, L3MBTL3, TRIM5, NDUFB9, VPS52, JADE2, FLAD1, ENSG00000234789, AC135050.5, PDE4B, REPIN1, C1QL3, ENSG00000259642, C5AR1, AC127002.2, PTK7, CRPPA, NBEA, ENSG00000224157, ELFN2, TXNRD2, CDIP1, HCRTR1, RPA1, SERTAD4,
CCDC192, ETFDH, ENSG00000259171, ENPP3, PNN, EGLN2, SERP1, NOM1, ENSG00000271849, SPPL3, ENSG00000280326, MIR4754, TMEM186, AC068418.1, SCAND3, SLC16A11, ENSG00000236527, INPP4A, ZNF155, ENSG00000279259, BAG3, ENSG00000258665, PSMB6, EOLA2-DT, HEY1,
RAB4A, MRPL18, SF3B6, RNA5SP324, AL162171.1, EPM2AIP1, ARHGEF7, PPP6R3, TRAPPC3, PTCH1, CDC25C, TOX4, LRRC17, ENSG00000258404, ZNF221, DHX30, ARHGAP12, PDIA3, FBXO38, NCOA6, AUNIP, CD2BP2, ENSG00000283577, HDAC4, ITGB3BP,
KXD1, ZNHIT6, TCEA1, SMAD7, RGL2, ADGRB3, LINC03234, LOC124900339, WBP4, CA8, EPB41L4A, METTL3, FAM161B, WDR73, WT1, ZNF783, ENSG00000260000, SCOC, AC116025.2, ENSG00000249673, NPR1, EIF5A, KSR2, RABEP1, SLMAP,
SIAH1, SLC22A5, LOC124900217, SLTM, ENSG00000255568, HPS4, AC068580.1, FHIP2A, MIR142HG, PARP12, AL031848.2, EIF2A, NAP1L1, MALSU1, PDSS1, HELZ, ZNF706, KREMEN2, ZNF253, TMEM68, BSG, UQCC4, TTC12-DT, PCBP4, KLRG1,
AL353801.3, ENSG00000232104, PIK3R1, LTV1, ARF5, INHA, TOP6BL, RPS2, STOX2, SNORD70B, JPT2, ANAPC2, MAP2K1, CAGE1, LINC02593, MZT2B, OSBP2, SP1, DIAPH3, ENSG00000281348, SLC27A4, INPP5A, DDX59, FBXL8, CTU1,
SDC2, COPS5, RBPJ, ZSWIM8, RNU6-20P, AL358933.1, LMNA, SMIM19, INTS6L, RNF4, CIB2, RPP38, RNU4-1, H2AC20, NCOA4, ZFHX3, ELAC2, CNPPD1, HMGA1, PPM1F, RAD9B, H2AZ2, CNTRL, AL691432.2, ENSG00000251131,
TBL1XR1, FAM168A, ENSG00000282682, ZNF574, RPS5, ZFP82, ENSG00000260352, PML, C4orf36, ARHGAP21, NPM1, CCDC152, COX20, ZNF585B, CSRNP2, PPM1L, CHD3, DENND6A-DT, TXNL4B, FTCD, METTL16, KAT7, ABCE1, STN1, SMC1A,
KIF18B, NEK8, HSF4, NID1, PIGBOS1, CEP170, ITPKC, PIK3CD-AS2, TRMO, SEC61G-DT, SMPD4, ZNF146, CDH13-AS2, TMEM69, DDX19A, HMCN1, HNRNPAB, ZNF25-DT, LOC124903416, TPT1, ENSG00000267751, TYW5, FIBP, CRYBG3, FASTK,
TARDBP, ALG10, GSE1, TEAD1, CDC42EP4, ISG15, SNORD13, IER3, AC004908.2, H4C3, ARHGEF6, DNAJC3-DT, PRKAB1, MND1, KHDRBS1, DYNC1LI1, TMED1, FAM199X, IDH3A, AL691403.2, KIF18A, PDCD2, LYSMD1, TXNIP, WDR70,
TP53BP1, MTTP, SMARCAL1, PPP1R3E, EMC8, CDK6-AS1, MIR3689D2, ENSG00000231770, PHYKPL, CAPN15, FBXO27, ENSG00000255663, MIR2113HG, RABL6, KDM3B, MOB1B, MRM2, SUV39H2, POLR3C, AJ011931.1, ACBD3, E2F4, MSC-AS1, TMED10, FAM117A,
NR2C2, UTP3, ZBTB37, ZNF507, HMSD, DCTPP1, RUSF1-DT, RRAGD, RNFT1-DT, LINC01465, AC131934.1, SLC22A16, IQCH, CBX3, VRK2, FAM24B, ENSG00000273270, USE1, RNF103, LOC101927609, USF2, COPZ1, C1orf21-DT, H2AX, RASSF4,
ZNF490, MIR7160, ENSG00000272662, ENSG00000223714, BAHCC1, NIN, ADAT1, AP3S2, ENSG00000272967, SLC25A3, DHRS13, BBIP1, ENSG00000227775, DNAAF5, CLUL1, ZNF302, TMEM18, CCDC28A-AS1, CCT3, ZNF76, SCAF4, TECR, KLHL41, GUSBP2, ENSG00000246560,
FAT3, GALNT11, MAP4K5, RPS6, ZNF721, GON7, YIPF3, JOSD2, ENSG00000158747, IRAK1BP1, ENSG00000228485, BOLA3-DT, GNPNAT1, USP46-DT, HEMK2, WAC, TRIT1, CRLF3, ERV3-1, TXLNA, SLC37A2, CGREF1, ANKS6, VIRMA-DT, FBXO45,
LOC105274304, PLXNB1, TIMM8B, MIR320A, ADGRF3, ZNF714, ENSG00000283549, ZNF843, TECPR2, MRPS17, PTGES, TMX4, SLC9A1, AL645941.1, PTGES3L-AARSD1, ENSG00000260018, PLSCR2, CEP250, KDSR, TAF4, FAABTP, LINC01132, ARAP3, MRPL14, STARD3,
POLR3A, ENSG00000272645, P2RX6, GLI1, ZMYM4, CENPC, HNRNPF, MIR5188, LOC124900193, KBTBD7, AC022364.1, HFM1, TAX1BP3, TASOR, LIG4, COG8, TUBGCP2, DDX39B-AS1, IMMP2L, SETMAR, CCDC157, CIC, TXNRD3, AGBL5-AS1, ZYX,
AC096649.1, PDZD11, PLS3-AS1, ENSG00000272617, AC005332.4, FANCD2, RPS28, CDC16, TOB1, LINC03065, ENSG00000233509, S100A10, RLIG1, AURKAIP1, SMCHD1, ISG20, TAX1BP1, RIOX2, GAB2, ENSG00000152926, RASSF7, DHX16, SUGCT, FAM193A, MTUS1,
GIT1, ICAM2, TBC1D5, CTSD, PAWRP1, ATG9A, GALNT10, PHF7, TMEM248, ENSG00000176222, CZIB, ENSG00000278982, ANKRD11-AS2, MRPS10, ENSG00000144455, SLC46A1, TMEM132D-AS1, CFAP97, MST1R, NANOS1, ENSG00000246263, MRPL27, PPFIBP2, SEPTIN4-AS1, WDSUB1,
OLA1, UFM1, ATAD1, LRRC2, SERPINI1, MIR7155, ENSG00000273654, ENSG00000263963, ADRM1, SRSF2, SHARPIN, SHANK2, GOPC, FOXO4, GNB2, PSME4, EXOSC9, AL034548.1, TNFAIP2, ENSG00000250644, ENSG00000274775, MIR6077, RNF215, ENSG00000272277, EAF1,
KLHL27, ZNF821, RNU7-1, ENSG00000227540, MORN3, LOC105374655, AC137590.2, SNRPG, DLL1, DENND6A, CYB5R5, FADD, MAST4, NSL1, GNB1, TWNK, REL-DT, C19orf12, LYSMD3, SNORD45C, ERC1, SH3BP5, TCF7L1, HNRNPR, CCDC24,
GART, CLEC4OP, DR1, DLD, ENSG00000259054, PTK2B, SOCS6, FHAD1, MTRR, ENSG00000230021, ENSG00000262691, WRNIP1, AARS1, CLHC1, WDR45B, SYTL1, BX284668.6, TTLL1, EEA1, ENSG00000224897, HPCAL1, DDX31, FANCG, AZI2, FBXL5,
ACTN1, SOX6, ENSG00000278966, MTERF1, RAD51C, DENND2A, RAB37, TLNRD1, GPAM, SND1, FRG1CP, METTL6, MAU2, MFF, CA11, CLPTM1, SHF, GRSF1, RPS13, TTC32, ZNF24, NOL11, TMEM274P, KPNA2, UACA,
ENSG00000257126, MBP, LMTK3, EXD2, ERCC6, SLC44A3, AC034102.3, PXT1, LINC01354, COPS7A, PPOX, ZNF271P, PHLDA1, LARGE1, RPL37, SEPTIN9, DMAP1, TMEM208, RAMAC, CHCHD3, PVT1, FYN, AGGF1, ATL1, CCNG1,
ARL14EP, MEPCE, TNS2, SNX3, ENSG00000255145, AC139530.1, ST3GAL5, PTDSS1, IER3IP1, MAPK4, ENSG00000234261, ATG14, ACCS, ENSG00000263934, DDX56, LRRC42, UBR7, FARSA, TYW2, FNDC3B, FBXO16, TRPM7, MARCHF6, RAC3, CAPN2,
SMG9, AC006213.2, NUP50-DT, ASXL2, ABO, MXD4, FBXO7, TEX14, ENSG00000254860, ENSG00000227492, FAM120B, SRCAP, NIPA1, APOLD1, TMEM222, DDX24, AUP1, ERAP1, AP4E1, MAPKAPK5-AS1, ANGEL1, SNRNP35, ZNF503-AS2, SNORD54, XIST,
AC019131.1, ENSG00000273961, TP53BP2, UPF1, FANCL, ENSG00000251311, SPNS1, EFNA5, MCCC2, MOB3A, ZNF148, DCAF7, NDUFC2-KCTD14, STIM1, ERICH1, FHIP1A-DT, DYNLT2B, THBS1, PCTP, MSANTD2, MTX2, TONSL, CDC42BPA, MRPL37, FMR1NB,
MRPL16, TIAM1-AS1, GOLPH3, DHTKD1, ZFP41, AC004839.2, XPOT, CPSF2, TESK1, AC008734.2, ZNF213, ZNF561-AS1, DYNLRB1, EIF2B5, FBXL19, PUS10, HMGXB4, TMEM129, AC079790.1, FGFR1, PTPMT1, GSPT1, FLRT3, ISLR2, FAN1,
PRTFDC1, ARL2BP, ZKSCAN2-DT, ATF6, COX4I1, MTMR1, ENSG00000237601, ENSG00000262660, INTS6L-AS1, RNF217, HMOX2, FOXP2, RCC1, LIMK2, PDAP1, ENSG00000258311, TIMM29, AC022784.3, SMPDL3B, ZGPAT, INTS6, PRDM6, IFI27L1, BBS12, RPL39L,
ELAVL2, PRCC, TAP2, TMEM179B, AC011481.1, SEC22C, DENND1B, SAMD11, PBX3, PDIA6, NEK4, MRPL21, TMEM218, COL13A1, SULT6B1, SAR1A, ZNF10, SLC30A3, SERINC5, AC073508.3, TFAM, NQO1, ERCC5, ZNF607, E4F1,
ENSG00000283515, ABHD13, CISD3, RPS26, MITD1, NARF, APTX, CYB5D1, LINC03146, MIR4664, RNF207, DENND4C, ZNF30, ENSG00000254363, RERG, H2AZ2-DT, RAD51B, AC025154.1, LAMTOR5, RNU1-67P, LSM2, TAF9, SLC25A23, ARHGAP11A, RNF169,
MBLAC1, XRCC6, SDK2, ENSG00000167774, LINC01159, STARD13, UBOX5, PHF21A, PCBP1-AS1, HERPUD2, BCAR3, RPS27P30, PROSER1, SNRPC, ARMC1, AC022509.4, ENSG00000267179, LGALS8-AS1, PRPF31, MCC, MIR4757, ZBTB26, ZNF394, EXD1, SPMIP6,
MIR193BHG, UBE3A, HECTD1, NMRAL2P, AC134312.6, TLR1, LINC00680, ILK, LAG3, TCF7, FEZF1-AS1, CCT8, NRM, TRAJ7, LOC105372244, CHD8, LOC105371734, ENSG00000230866, CNRIP1, PDRG1, VDAC1, AC118658.1, SCML2, BUD13-DT, KPNA1,
VPS51, RNPEP, AC069287.3, ENSG00000228639, LRRC58, CCZ1, CEP95, SKP1, ENSG00000228323, NUP37, LCORL, TAF8, NFYB, SNORD25, MAIP1, MSH6, LRSAM1, SIRT5, H3-3A, SDHAF3, ERCC6L2, AC010530.1, AL158163.1, DNAJC3, SAMD4B,
TSSC4, RALA, DACT1, MARCHF9, HDDC3, WDFY3-AS2, LINC02882, EFNA3, ENSG00000270352, LRRC8C, TM4SF19-AS1, TGFA, CALCOCO1, EIF2AK1, ZNF35, ZNF785, GDPD1, ABR, MRPS23, SRSF10, ENSG00000256950, GTPBP3, C12orf57, MIR4733, C5orf15,
DNAH14, ATG10, ZNF460-AS1, AC010327.5, WTAP, MMS22L, NUCLEOLIN, SF3B2, INTS14, CENPT, RNVU1-26, FEM1A, GLUL, PAN2, RPL7A, ATP6V1E2, ENSG00000245552, PPARD, ANLN, ZNF675, WASHC2A, GHDC, CDAN1, PLEKHG5, AC130343.2,
PYGO2, KCNK1, CCT6B, AL359710.1, LINC01895, ENSG00000268364, CNTD1, AL731577.2, ENSG00000228201, MIR4458HG, SEMA5B, LGALS1, FAAP100, MED11, UGCG, ELOA-AS1, TMEM230, FAM120A, CENPM, NAGLU, ACTA2, NTRK2, AMACR, KAT8, ZNF420,
MIR3143, ENSG00000279901, FASTKD2, SLC12A8, DDX41, SLC38A8, EXD3, ARF1, MRPL9, TRPM4, DNPEP, CRLF1, WDR11-DT, PCBP2, IMP4
